# Hemorrhage

Organism: Homo sapiens
Source: Enrichr library DisGeNET
Set type: genes associated with a disease
Resource: https://www.disgenet.org

Genes (36):
- PODXL (podocalyxin like)
- ENG (endoglin)
- REN (renin)
- IL6 (interleukin 6)
- PLAT (plasminogen activator, tissue type)
- BDKRB2 (bradykinin receptor B2)
- MPL (MPL proto-oncogene, thrombopoietin receptor)
- TIMP1 (TIMP metallopeptidase inhibitor 1)
- PLAU (plasminogen activator, urokinase)
- POMC (proopiomelanocortin)
- VEGFA (vascular endothelial growth factor A)
- VKORC1 (vitamin K epoxide reductase complex subunit 1)
- MMP9 (matrix metallopeptidase 9)
- MMP2 (matrix metallopeptidase 2)
- ADAMTS13 (ADAM metallopeptidase with thrombospondin type 1 motif 13)
- IL1A (interleukin 1 alpha)
- F2 (coagulation factor II, thrombin)
- CPB2 (carboxypeptidase B2)
- FOS (Fos proto-oncogene, AP-1 transcription factor subunit)
- IL11 (interleukin 11)
- TIMP2 (TIMP metallopeptidase inhibitor 2)
- CRP (C-reactive protein)
- ITGB3 (integrin subunit beta 3)
- NQO1 (NAD(P)H quinone dehydrogenase 1)
- APOE (apolipoprotein E)
- P2RY12 (purinergic receptor P2Y12)
- TNFRSF11B (TNF receptor superfamily member 11b)
- F7 (coagulation factor VII)
- VWF (von Willebrand factor)
- PTPN11 (protein tyrosine phosphatase non-receptor type 11)
- FERMT3 (FERM domain containing kindlin 3)
- SERPINA1 (serpin family A member 1)
- ADA (adenosine deaminase)
- PTEN (phosphatase and tensin homolog)
- NOS3 (nitric oxide synthase 3)
- CYP2C9 (cytochrome P450 family 2 subfamily C member 9)
